# nerve development

Organism: Gallus gallus
Source: Gene Ontology annotations
Aspect: biological process
Evidence codes: IBA biological aspect of ancestor; IEA electronic annotation

The process whose specific outcome is the progression of a nerve over time, from its formation to the mature structure.

Genes annotated directly (2):
- NRP2 (neuropilin 2): involved in, IEA
- NPR2 (natriuretic peptide receptor 2): involved in, IEA

Genes annotated directly: involved in, IBA (4):
DAG1, NGF, BDNF, LOC101750972

Further genes annotated to more specific terms (25):
ACKR3 ACVR2B ATP8B1 CDH2 CHD7 CNIH2 CTNNA2 CTNNB1 ECE1 FBXO45 GABRA5 GABRB3 HBEGF HOXA1 IGF1 ISL1 LOC101748577 NPTX1 NTRK1 PLXNA4 POU4F1 SHH SIX5 SULF1 SULF2

Identifier: GO:0021675
Parent terms: is a animal gross anatomical part developmental process; part of nervous system development
Child terms with annotated genes: cranial nerve development (19); nerve maturation (1); innervation (10)
